Gene set: pnpla3
Organism: Homo sapiens
Source: Harmonizome dataset GeneRIF Biological Term Annotations
Set type: biological term
Association: gene-biological term associations from literature-supported statements describing functions of genes
Measurement: association by literature curation
patatin-like phospholipase domain containing 3. The protein encoded by this gene is a triacylglycerol lipase that mediates triacylglycerol hydrolysis in adipocytes. The encoded protein, which appears to be membrane bound, may be involved in the balance of energy usage/storage in adipocytes. [provided by RefSeq, Jul 2008] (NCBI Entrez Gene Database, 80339)

Genes (12):
- APOC3 (apolipoprotein C3)
- GCKR (glucokinase regulator)
- GJA4 (gap junction protein alpha 4)
- GPT (glutamic--pyruvic transaminase)
- IFNL3 (interferon lambda 3)
- LDLR (low density lipoprotein receptor)
- LEPR (leptin receptor)
- PARVB (parvin beta)
- PNPLA3 (patatin like domain 3, 1-acylglycerol-3-phosphate O-acyltransferase)
- PTGS2 (prostaglandin-endoperoxide synthase 2)
- SAMM50 (SAMM50 sorting and assembly machinery component)
- SREBF1 (sterol regulatory element binding transcription factor 1)
